Organism: Homo sapiens
Source: CellMarker 2.0
Tissue: Bronchoalveolar system
Condition: normal

Marker genes (3):
- CD4 (CD4 molecule): experiment (PMID 32983174)
- TRAC (T cell receptor alpha constant): experiment (PMID 32983174)
- CD3E (CD3 epsilon subunit of T-cell receptor complex): experiment (PMID 32983174)

Cell type: CD4+ T cell, Bronchoalveolar system
Cell Ontology: CL:0000624
Papers: Re-analysis of Single Cell Transcriptome Reveals That the NR3C1-CXCL8-Neutrophil Axis Determines the Severity of COVID-19. Frontiers in immunology 2020 (PMID 32983174)
